RPL23AP5 (Homo sapiens): relations recorded in curated interaction databases

RPL23AP5 interacts with RHOU (BioGRID) [PMID 26598620]; ZNF746 (BioGRID) [PMID 25315684].